Phenotype: absent B cells
Species: Mus musculus
Database: Mouse Genome Informatics, Mammalian Phenotype annotations of single-gene genotypes
Description: absence of lymphocytes that expresses membrane-bound antibody, and differentiate into antibody-secreting plasma cells and memory cells upon interaction with antigen; B cells are the primary lymphocyte responsible for humoral immunity, and are most effective against extracellular pathogens
Identifier: MP:0008071
Parent terms: is a decreased B cell number

Genes whose perturbation gives this phenotype (17):
- Bcl11a (BCL11 transcription factor A): Bcl11a<tm1Ngc>/Bcl11a<tm1Ngc> PMID:12717432
- Tcf3 (transcription factor 3): Tcf3<tm4.1Cmu>/Tcf3<tm4.1Cmu> PMID:19752184
- Cd79b (CD79B antigen): Cd79b<m1Ghost>/Cd79b<m1Ghost> PMID:19727123
- Jak3 (Janus kinase 3): Jak3<tm1Ljb>/Jak3<tm1Ljb> PMID:9016869; Jak3<M1Pgrs>/Jak3<M1Pgrs> PMID:22363534
- Col7a1 (collagen, type VII, alpha 1): Col7a1<em#Jtol>/Col7a1<em#Jtol> PMID:28892093
- Ikzf1 (IKAROS family zinc finger 1): Ikzf1<tm1Kge>/Ikzf1<tm1Kge> PMID:7923373; Ikzf1<tm2Kge>/Ikzf1<tm2Kge> PMID:24013668
- Ighm (immunoglobulin heavy constant mu): Ighm<tm1Cgn>/Ighm<tm1Cgn> PMID:12516557
- m2Hefl: m2Hefl/m2Hefl PMID:17767948
- Gon4l (gon-4 like): Gon4l<justy>/Gon4l<justy> PMID:20530203
- m1Nish: X/m1Nish PMID:23690476
- Spi1 (Spi-1 proto-oncogene): Spi1<tm1Kast>/Spi1<tm1Kast> PMID:14739214
- Fnip1 (folliculin interacting protein 1): Fnip1<LPAB.1>/Fnip1<LPAB.1> PMID:22608497; Fnip1<Gt(RRM154)Byg>/Fnip1<Gt(RRM154)Byg> PMID:22709692; Fnip1<tm1.2Baba>/Fnip1<tm1.2Baba> PMID:22709692; 1 more
- Rag1 (recombination activating 1): Rag1<coln>/Rag1<coln>; Rag1<em3Mvw>/Rag1<em3Mvw> PMID:36037073; Rag1<em2Mvw>/Rag1<em2Mvw> PMID:36037073
- Igh-J (immunoglobulin heavy chain, joining region): Igh-J<tm1Jkbv>/Igh-J<tm1Jkbv> PMID:8460171
- Dclre1c (DNA cross-link repair 1C): Dclre1c<tm1Fwa>/Dclre1c<tm1Fwa> PMID:19349461; Dclre1c<m1Brck>/Dclre1c<m1Brck> PMID:24069355
- Prkdc (protein kinase, DNA activated, catalytic polypeptide): Prkdc<scid>/Prkdc<scid> PMID:6823332; Prkdc<berty>/Prkdc<berty>
- Igh (immunoglobulin heavy chain complex): Igh<tm5Cgn>/Igh<tm5Cgn> PMID:14758357; Igh<tm1Cog>/Igh<tm1Cog> PMID:12471120
